endonucleolytic cleavage to generate mature 3'-end of SSU-rRNA from (SSU-rRNA, 5.8S rRNA, LSU-rRNA)
Danio rerio, Gene Ontology annotations

Endonucleolytic cleavage at the 3'-end of the SSU-rRNA from an originally tricistronic rRNA transcript that contained the Small Subunit (SSU) rRNA, the 5.8S rRNA, and the Large Subunit (LSU) rRNA in that order from 5' to 3' along the primary transcript, to produce the mature end of the SSU-rRNA.

Identifier: GO:0000461
Parent terms: is a endonucleolytic cleavage of tricistronic rRNA transcript (SSU-rRNA, 5.8S rRNA, LSU-rRNA); is a rRNA 3'-end processing; part of maturation of SSU-rRNA from tricistronic rRNA transcript (SSU-rRNA, 5.8S rRNA, LSU-rRNA)
Aspect: biological process
Evidence codes: IBA biological aspect of ancestor

Genes annotated directly (1):
- rps21 (ribosomal protein S21): involved in, IBA
